Structure: head of pancreas
Species: Mus musculus
Database: Alliance of Genome Resources curated wild-type expression
Identifier: EMAPA:17507
Synonyms: pancreas head
Parent terms: part of pancreas
Child terms with annotated genes: pancreas head parenchyma (4); ventral pancreatic duct (7)
Aspect: anatomical structure

Genes expressed here (1):
- Atp1b1 (ATPase, Na+/K+ transporting, beta 1 polypeptide): (TS23, RNA in situ) PMID:21267068

Further genes annotated to more specific terms (11):
- Adamts1 (ADAM metallopeptidase with thrombospondin type 1 motif 1)
- Appl2 (adaptor protein, phosphotyrosine interaction, PH domain and leucine zipper containing 2)
- Dll1 (delta like canonical Notch ligand 1)
- Gcg (glucagon)
- Ins1 (insulin I)
- Ins2 (insulin II)
- Klb (klotho beta)
- Notch2 (notch 2)
- Ppy (pancreatic polypeptide)
- Sel1l (sel-1 suppressor of lin-12-like (C. elegans))
- Sst (somatostatin)
